# PDE4A

Organism: Homo sapiens
Source: miEAA, miRTarBase mature

microRNAs (37):
- hsa-miR-6856-5p
- hsa-miR-185-5p
- hsa-miR-504-5p
- hsa-miR-4779
- hsa-miR-19a-3p
- hsa-miR-4313
- hsa-miR-6760-5p
- hsa-miR-6731-5p
- hsa-miR-6848-5p
- hsa-miR-19b-3p
- hsa-miR-7106-5p
- hsa-miR-1911-3p
- hsa-miR-6129
- hsa-miR-6825-5p
- hsa-miR-6721-5p
- hsa-miR-6127
- hsa-miR-6133
- hsa-miR-335-5p
- hsa-miR-6717-5p
- hsa-miR-4649-5p
- hsa-miR-8085
- hsa-miR-26b-5p
- hsa-miR-6797-5p
- hsa-miR-744-5p
- hsa-miR-6758-5p
- hsa-miR-874-5p
- hsa-miR-4644
- hsa-miR-1249-5p
- hsa-miR-3620-3p
- hsa-miR-4306
- hsa-miR-765
- hsa-miR-6846-5p
- hsa-miR-6130
- hsa-miR-6805-5p
- hsa-miR-6729-5p
- hsa-miR-18a-3p
- hsa-miR-4510
